Disease: brain cancer
Species: Rattus norvegicus
Database: Alliance of Genome Resources disease annotations
Description: A central nervous system cancer that is characterized by the growth of abnormal cells in the tissues of the brain.
Identifier: DOID:1319
Synonyms: brain cancers; brain neoplasm, adult; cancer of brain; malignant brain tumour; malignant primary brain neoplasm; malignant primary brain tumor
Parent terms: is a central nervous system cancer; is a Brain Neoplasms
Child terms with annotated genes: brain glioma (27); supratentorial cancer (212); atypical teratoid rhabdoid tumor (2); high grade glioma (295); germinoma (40); infratentorial cancer (24)
Further genes annotated only to more specific terms: 344
Evidence codes: IEA electronic annotation

Associated genes (41):
- Aurka (aurora kinase A): implicated via orthology, IEA based on aurA (Dme)
- Aurkb (aurora kinase B): implicated via orthology, IEA based on aurA (Dme)
- Aurkc (aurora kinase C): implicated via orthology, IEA based on aurA (Dme)
- Cdk5 (cyclin-dependent kinase 5): implicated via orthology, IEA based on CDK5 (Hsa)
- Dlg1 (discs large MAGUK scaffold protein 1): implicated via orthology, IEA based on dlg1 (Dme)
- Dlg2 (discs large MAGUK scaffold protein 2): implicated via orthology, IEA based on dlg1 (Dme)
- Dlg3 (discs large MAGUK scaffold protein 3): implicated via orthology, IEA based on dlg1 (Dme)
- Dlg4 (discs large MAGUK scaffold protein 4): implicated via orthology, IEA based on dlg1 (Dme)
- Gpsm1 (G-protein signaling modulator 1): implicated via orthology, IEA based on pins (Dme)
- Gpsm2 (G-protein signaling modulator 2): implicated via orthology, IEA based on pins (Dme)
- Hes1 (hes family bHLH transcription factor 1): implicated via orthology, IEA based on dpn (Dme)
- Hnrnpl (heterogeneous nuclear ribonucleoprotein L): marker via orthology, IEA based on HNRNPL (Hsa)
- Hras (HRas proto-oncogene, GTPase): implicated via orthology, IEA based on Ras85D (Dme)
- Hrasl1 (HRas proto-oncogene, GTPase like 1): implicated via orthology, IEA based on Ras85D (Dme)
- Insm1 (INSM transcriptional repressor 1): implicated via orthology, IEA based on nerfin-1 (Dme)
- Kras (KRAS proto-oncogene, GTPase): implicated via orthology, IEA based on Ras85D (Dme)
- L3mbtl1 (L3MBTL histone methyl-lysine binding protein 1): implicated via orthology, IEA based on l(3)mbt (Dme)
- L3mbtl3 (L3MBTL histone methyl-lysine binding protein 3): implicated via orthology, IEA based on l(3)mbt (Dme)
- L3mbtl4 (L3MBTL histone methyl-lysine binding protein 4): implicated via orthology, IEA based on l(3)mbt (Dme)
- Lats1 (large tumor suppressor kinase 1): implicated via orthology, IEA based on wts (Dme)
- Lats2 (large tumor suppressor kinase 2): implicated via orthology, IEA based on wts (Dme)
- Llgl1 (LLGL scribble cell polarity complex component 1): implicated via orthology, IEA based on l(2)gl (Dme)
- Llgl2 (LLGL scribble cell polarity complex component 2): implicated via orthology, IEA based on l(2)gl (Dme)
- Myc (MYC proto-oncogene, bHLH transcription factor): implicated via orthology, IEA based on Myc (Dme)
- Notch1 (notch receptor 1): implicated via orthology, IEA based on N (Dme)
- Notch2 (notch receptor 2): implicated via orthology, IEA based on N (Dme)
- Notch3 (notch receptor 3): implicated via orthology, IEA based on N (Dme)
- Nr2e1 (nuclear receptor subfamily 2, group E, member 1): implicated via orthology, IEA based on tll (Dme)
- Nras (NRAS proto-oncogene, GTPase): implicated via orthology, IEA based on Ras85D (Dme)
- Numb (NUMB, endocytic adaptor protein): implicated via orthology, IEA based on numb (Dme)
- Numbl (NUMB-like, endocytic adaptor protein): implicated via orthology, IEA based on numb (Dme)
- Pcdh1 (protocadherin 1): marker via orthology, IEA based on PCDH1 (Hsa)
- Prox1 (prospero homeobox 1): implicated via orthology, IEA based on pros (Dme)
- Prox2 (prospero homeobox 2): implicated via orthology, IEA based on pros (Dme)
- Rad21 (RAD21 cohesin complex component): implicated via orthology, IEA based on rad21a (Dre)
- Scrib (scribble planar cell polarity protein): implicated via orthology, IEA based on scrib (Dme)
- Tert (telomerase reverse transcriptase): implicated via orthology, IEA based on TERT (Hsa)
- Top2a (DNA topoisomerase II alpha): marker via orthology, IEA based on TOP2A (Hsa)
- Vps26a (VPS26 retromer complex component A): implicated via orthology, IEA based on Vps26 (Dme)
- Vps26b (VPS26 retromer complex component B): implicated via orthology, IEA based on Vps26 (Dme)
- Vps35 (VPS35 retromer complex component): implicated via orthology, IEA based on Vps35 (Dme)
